# FOXI2 (forkhead box I2)

Organism: Homo sapiens
Source: ChEA3 tissue library, other lower GI
Content: genes co-expressed with the factor in samples of this tissue

Co-expressed genes (300):
F9, RP11-468N14.3, UGT1A6, FOXI1, SLC22A6, APOA5, SLC22A12, APCS, DAO, UGT2B27P, C3P1, HAO1, SERPINA11, UMOD, HP, UGT1A9, UGT2B10, HPX, UGT2B4, CYP2E1, AMBP, ATP6V1G3, SLC17A3, NAT8, CYP2A6,
UGT1A4, UGT2B7, CRP, TMEM174, KNG1, ITIH1, SLC22A7, MAT1A, RP4-608O15.3, AQP2, APOH, SERPINC1, ITIH3, CTD-2005D20.1, PGLYRP2, ZNF773, FGA, UGT2B28, ASGR2, CLCNKA, UGT2A1, TF, CLCNKB, RP11-618I10.4, CYP4A11,
RP11-1267H10.3, BAAT, UGT2B15, HRG, PLG, C9, UGT2A3, APOA2, UGT1A8, UGT1A7, RP11-704M14.2, PON1, AHSG, UGT2B17, IGHV1-45, IGHV1OR15-9, ITIH4, TMPRSS11E, C8A, DTNA, IGHV3-19, SLC22A8, UGT2B11, IGHV3-48, SLC12A1,
CH507-152C13.3, IGHV3-38, IGHV1-67, FGG, SPOPL, IGLV3-25, SLC25A47, HPD, UGT1A10, UGT1A3, RP11-1267H10.4, DPYS, IGKV6D-21, RP11-468N14.7, IGLV2-18, UGT2A3P7, IGKV1OR2-108, RP11-812E19.9, MS4A12, RPL17P11, IGHV3-62, AC114812.9, UGT1A1, IGHJ4, UGT1A13P,
IGHV3-30, GC, IGHJ3, IGHJ5, IGKV3-7, CFHR4, IGHV1OR15-2, IGKV1D-35, UGT1A2P, IGKV2-28, IGHV3OR16-12, IGHV5-51, IGKV2D-40, IGHV3-6, IGLV3-1, IGLV2-5, IGHJ2, IGKV6-21, IGHV3-47, CYP2C8, SAA4, CFHR2, CFHR5, RP13-644M16.5, APOC4-APOC2,
IGHV3-66, IGKV3-20, IGHV3-33, USP40, IGKV1-9, IGKV1-33, UGT1A11P, IGLV3-21, IGKV1-6, IGHJ3P, SLC17A2, RP11-468N14.5, CRTAC1, LYRM2, AZGP1, SLC4A9, KCNJ1, IGHV3-49, UGT1A5, IGHV7-56, AC114812.10, IGLC1, AC136616.2, IGLV8-61, RP11-468N14.09,
C8B, TMEM72, IGHV1-3, IGLV2-11, IGLJ3, IGKV1OR22-1, MROH2A, IGKV3-11, AC009286.1, IGHV4-28, IGHV3-23, IGKV1D-39, BHMT, IGHV1-18, RP11-812E19.14, ORM1, ATP6V0A4, IGHV3-20, UGT2B29P, RP11-294C11.5, MBL2, IGKV3D-20, SERPIND1, FGB, IGHV3-71,
IGHV1-46, IGLV3-27, SLC22A1, IGHV3-41, IGHV3-35, IGLV5-37, ADH4, IGHV3-21, IGHV3-74, IGLC3, IGLJ2, PRODH2, UGT1A12P, IGKV1D-27, F2, IGKV2-26, PROSER1, IGHV3-75, RP11-618I10.2, IGLV3-29, AC114812.5, IGKV1-5, IGKV2D-24, IGLV4-60, RP11-1267H10.1,
RP11-618I10.1, IGLV1-44, IGLV2-34, CLCA4, NXPE4, IGLV4-69, TRAV27, IGHV3OR15-7, IGKV1-27, UGT2A2, CEACAM7, TAT, IGHV4-61, VTN, AMPD1, UGT2B24P, IGHV3-43, IGLV7-43, AL513122.2, IGHV1-14, IGLV2-8, IGKV1D-8, IGHJ1, RP11-790I12.6, IGHV2-26,
CEACAM5, ADH1C, IGLC2, FGF21, IGLV1-41, IGLV1-40, CH17-224D4.1, AC141272.1, IGHV3OR16-9, IGHV2-5, CPB2, IGLV3-10, IGKV3-15, IGLJ1, IGHV3-53, IGLV1-47, IGHV3-52, IGHA2, IGHV1-12, DNAJB3P, IGHV3-25, CRYAA, HPR, GDF2, CA2,
IGHV3-72, IGLV2-33, IGKV1-17, RP11-1166P10.8, SCML2P1, IGKV3D-15, IGKV2D-18, RP11-468N14.6, IRX1, PSMC1P5, IGKV1D-43, HCG4P11, FCN2, CTD-2007N20.1, RPS28P7, IGKV2-24, IGHV4-39, IGHV3-65, HJV, IGHA1, IGKV1D-13, IGHV3-36, IGLV2-14, CA1, IGHV4-34,
ATP6V1B1, IGHV1OR15-1, RP11-294C11.4, HEPN1, RP11-468N14.1, IGHV3-11, IGHV3-42, PRR35, IGHV4-59, UGT2B25P, SLC34A1, IGHV1OR16-1, AQP10, IGLV3-19, IGKV2-40, ZNF511-PRAP1, CEACAM6, OGDHL, IGKV2D-29, MS4A18, CTC-429P9.4, IGHV3-22, SLC17A1, IGLV1-51, RP11-618I10.3
